Organism: Homo sapiens
Source: Human Reference Atlas ASCT+B tables
Organ: lung

Gene markers (2):
MMP2, COL1A2

Cell type: fibroblast of pulmonary artery, lung
Located in: pulmonary artery
